purine nucleoside biosynthetic process
Homo sapiens, Harmonizome dataset GO Biological Process Annotations 2015

The chemical reactions and pathways resulting in the formation of any purine nucleoside, one of a family of organic molecules consisting of a purine base covalently bonded to a sugar ribose (a ribonucleoside) or deoxyribose (a deoxyribonucleoside). (Gene Ontology, GO_0042451)

Link: http://amigo.geneontology.org/amigo/term/GO:0042451
Set type: biological process

Genes (86):
ATP5ME, NIPSNAP2, ATP6V0A1, PRKAG2, MT-ATP6, SLC25A13, IMPDH2, SLC35B3, AMD1, ATP5MC3, SLC26A1, SLC26A2, ATP5F1B, VPS9D1, ATP5F1A, COASY, NME9, AK3, PANK2, ATP5PD, MT-ATP8, PRTFDC1, ADSL, MTAP, ATP5PB,
ADA2, AK5, ADA, ATP5F1C, NME4, ACACA, MAT1A, IMPDH1, AK9, NME6, AK2, NME1, DCAKD, ADSS1, CHCHD10, PANK3, ATP5MC1, ATP5F1D, AK1, RP2, STOML2, ADSS2, ADK, ATP5MF, MAT2A,
LDHC, ATP5MGL, PRPS2, SURF1, SLC35B2, PPCDC, PAPSS1, ATP5F1E, ATP5MC2, NT5E, ATP5PO, ACACB, APRT, MAPDA, MAT2B, ATP5MG, ATP6V0A4, ATP6V0A2, NME8, TCIRG1, ACOT7, PANK1, ALDOA, GMPS, TGFB1,
PPCS, PKLR, PAPSS2, NME5, ATP5PF, NME7, GUK1, NME3, HPRT1, PANK4, DMAC2L
